GO term: DNA repair complex
Species: Homo sapiens
Database: Gene Ontology annotations
Description: A protein complex involved in DNA repair processes including direct reversal, base excision repair, nucleotide excision repair, photoreactivation, bypass, double-strand break repair pathway, and mismatch repair pathway.
Identifier: GO:1990391
Synonyms: DNA damage repair complex
Parent terms: is a catalytic complex
Child terms with annotated genes: nonhomologous end joining complex (9)
Aspect: cellular component
Evidence codes: IBA biological aspect of ancestor; IDA direct assay; IEA electronic annotation; IPI physical interaction

Genes annotated directly (18):
- BRCA2 (BRCA2 DNA repair associated): part of, IPI PMID:19369211
- ASCC2 (activating signal cointegrator 1 complex subunit 2): part of, IPI PMID:29997253
- FIGNL1 (fidgetin like 1): part of, IDA PMID:38286805
- ASCC1 (activating signal cointegrator 1 complex subunit 1): part of, IPI PMID:29997253
- ASCC3 (activating signal cointegrator 1 complex subunit 3): part of, IPI PMID:29997253
- FANCD2 (FA complementation group D2): part of, IPI PMID:32269332
- TP53BP1 (tumor protein p53 binding protein 1): part of, IEA
- RCOR1 (REST corepressor 1): part of, IDA PMID:24217620
- CYREN (cell cycle regulator of NHEJ): is active in, IEA
- ATM (ATM serine/threonine kinase): part of, IDA PMID:24217620
- MSH5 (mutS homolog 5): part of, IPI PMID:22401567
- PHF21A (PHD finger protein 21A): part of, IDA PMID:24217620
- BRCA1 (BRCA1 DNA repair associated): part of, IPI PMID:19369211; IBA
- MSH4 (mutS homolog 4): part of, IPI PMID:22401567
- FIRRM (FIGNL1 interacting regulator of recombination and mitosis): part of, IDA PMID:38286805
- FANCI (FA complementation group I): part of, IPI PMID:32269332; IBA
- KDM1A (lysine demethylase 1A): part of, IDA PMID:24217620
- PALB2 (partner and localizer of BRCA2): part of, IPI PMID:19369211

Further genes annotated to more specific terms (9):
ATP23, DCLRE1C, LIG4, NHEJ1, PAXX, PRKDC, XRCC4, XRCC5, XRCC6
